Organism: Mus musculus
Source: MSigDB 2026.2.Mm, Mammalian Phenotype Ontology

Members (44):
- Ash1l (ASH1 like histone lysine methyltransferase)
- Atp11a (ATPase, class VI, type 11A)
- Brd2 (bromodomain containing 2)
- Cyp26a1 (cytochrome P450, family 26, subfamily a, polypeptide 1)
- Dscc1 (DNA replication and sister chromatid cohesion 1)
- Fgfr1 (fibroblast growth factor receptor 1)
- Gdf11 (growth differentiation factor 11)
- Gli2 (GLI-Kruppel family member GLI2)
- Gsc (goosecoid homeobox)
- Gt(ROSA)26Sor (gene trap ROSA 26, Philippe Soriano)
- Hoxa10 (homeobox A10)
- Hoxa4 (homeobox A4)
- Hoxa5 (homeobox A5)
- Hoxa6 (homeobox A6)
- Hoxa9 (homeobox A9)
- Hoxb9 (homeobox B9)
- Hoxc4 (homeobox C4)
- Hoxc8 (homeobox C8)
- Hoxc9 (homeobox C9)
- Hoxd4 (homeobox D4)
- Hoxd8 (homeobox D8)
- Kat2a (K(lysine) acetyltransferase 2A)
- Mtf2 (metal response element binding transcription factor 2)
- Myf5 (myogenic factor 5)
- Pcgf6 (polycomb group ring finger 6)
- Pcsk5 (proprotein convertase subtilisin/kexin type 5)
- Pgap1 (post-GPI attachment to proteins 1)
- Phc2 (polyhomeotic 2)
- Phf19 (PHD finger protein 19)
- Psph (phosphoserine phosphatase)
- Ring1 (ring finger protein 1)
- Rpl38 (ribosomal protein L38)
- Rps7 (ribosomal protein S7)
- Schip1 (schwannomin interacting protein 1)
- Scmh1 (Scm polycomb group homolog 1)
- Sf3b4 (splicing factor 3b, subunit 4)
- Sox11 (SRY (sex determining region Y)-box 11)
- Tasp1 (taspase, threonine aspartase 1)
- Trps1 (transcriptional repressor GATA binding 1)
- Tulp3 (TUB like protein 3)
- Wfikkn1 (WAP, FS, Ig, KU, and NTR-containing protein 1)
- Wnt7a (WNT family member 7A)
- Zbtb16 (zinc finger and BTB domain containing 16)
- Zfp950 (zinc finger protein 950)

Gene list: MP_INCREASED_RIB_NUMBER
greater than normal numbers of the pairs of bony structures that are elements of the body wall
Exact source: MP:0000480
